ZNF367 (zinc finger protein 367)
Homo sapiens, ChEA3 tissue library, ovary

Content: genes co-expressed with the factor in samples of this tissue

Co-expressed genes (300):
RP11-381E24.4, CDCA2, BMAL2, E2F7, CDC25A, SPAG5, KATNBL1P3, AC109631.1, RRAS2, CCNA2, RACGAP1, CDV3, SERBP1, ITGA6, AC021106.1, MCM10, NPM1, CCNB1, KIF2C, DEPDC1, RP13-685P2.7, SLC25A32, TUBA1B, PBK, SRSF1,
TARS1, CDC6, AGPS, UTP15, MSANTD3, HJURP, CENPH, LA16C-13E4.3, DHFR, KIF20A, RP11-677M14.6, TRIP13, KPNB1, CDK1, PKIA, BAG2, RP11-55J15.2, SHCBP1, RAD23B, AC011043.1, RP11-253M7.3, BUB3, CENPN, SLC71A2, CCT2,
FTLP8, PRC1, KNSTRN, TCP1, NUDT21, HSPA8, BNIP3P4, NCEH1, RP3-468K18.6, ECT2, MRPL49P2, ZWINT, CHAC2, FEN1, FRMD6, RP11-745A24.1, TCF19, CCT5, CCDC43, SSR3, RP1-179N16.3, AC009303.3, SLC20A1, SLC35G1, MRPS27,
ERCC6L, SAE1, H2BC17, RBL1, RP11-173A8.2, LYARP1, AC098826.5, CDC27, GNB4, PSMD2, RAN, ATP1B3, YBX1, RFWD3, DDX21, DLG1, SCHIP1, RP11-1070A24.1, BUB1B, AURKA, NFU1P2, CTD-2218G20.1, NT5E, GLYATL1P2, CDCA4,
MAPKAP1, MCMBP, NUSAP1, PRDX1, AGPS-DT, CDC25C, DLGAP5, SMURF2, RARS1, MELK, GNG12, NCAPG, POP1, UQCRBP2, PPP2CA, SNRNP48, DLC1, NEMP1, SRPK1, ZNF602P, RARS1P1, SMS, CCNE2, H2BC11, TUBA1C,
CTC-370J7.1, TTK, PSMD1, RP4-612C19.2, YARS2, NAE1, ETF1, GPR151, CDCA8, FBXO5, SUPT4H1P1, VDAC1, RAC1P7, ZFP91, RAD51, PSMC3IP, TNFAIP1, SUV39H2, CDC20, ACTRT3, FGF2, XRCC6, CAVIN1, RRP1B, FEZ2,
TPRKBP2, AXL, GNG11, METAP2, BZW1, NDC1, NEMP2, AL022067.1, RP11-365D23.2, PRPS1P2, PTPN11, NLN, RP11-119H12.4, RP1-39G22.4, CEP55, DENR, LRRC59, SET, FUCA2, NUP37, ELL2, FAR1, UAP1, PCNPP1, CENPQ,
CENPA, CTC-455F18.3, CYCSP10, RRM2, RP11-125O5.2, PDCD2, TAF5, RP11-170N16.2, MSN, RP11-114F3.5, GNG10, POLR3G, DTL, SSRP1, CLMP, UTP18, ASPH, EEF1A1, EIF5, EBNA1BP2, PNP, DCUN1D5, KIF4A, IKBIP, PCNA,
OIP5, RP11-599B13.8, BIRC5, KIF11, WDR5, CDK2, PLK2, FOXL1, RP11-345I18.1, MASTL, PSMD3, RP11-231P20.5, PHF19, CYCSP40, IPO11, TUBB, REXO2, RGS20, RPSAP13, RP11-290D2.5, SLF1, CTNNAL1, EIF2S2, FBXO45, ADNP2,
UBE2FP3, COPS3, PGM2, LRP11, AFAP1L1, HMGN1P12, SF3A3, AIMP1P2, SFXN1, RP11-17P16.2, DSTNP1, LMNB2, AC092573.2, PRIM2, PLEK2, NCBP1, MTRF1L, AP3S1, PFN1P3, C18orf54, BCAR3, CENPI, CEP78, IPO7, TNFSF9,
UTP20, CCT4, GMNN, PRPF4, BCCIP, ICMT, RP11-673C5.1, HAUS2, MGME1, RP11-454L9.2, CCNH, POLE3, GEMIN5, TPM3, NDUFB1P1, DIMT1, RFC5, CKAP5, POLE2, CTC-493P15.2, RANP3, ENTR1, EXO1, JPT2, CCDC137,
ARHGAP11A, AC087350.1, CMPK1, MZT1, ADRB2, TPX2, MCM4, PDSS1, RP11-243J16.8, RFC4, DDIAS, GPSM2, NMT1, RP11-177C12.1, GJC1, FUBP3, RP11-209D20.2, STAC, TFDP1, MTND3P23, RP11-27I1.4, WDR36, RIOX1, MCIDAS, JPT1
